regulation of organelle assembly
Schizosaccharomyces pombe, Gene Ontology annotations

Any process that modulates the frequency, rate or extent of organelle assembly.

Identifier: GO:1902115
Parent terms: is a regulation of organelle organization; is a regulation of cellular component biogenesis
Regulates: regulates organelle assembly
Child terms with annotated genes: regulation of spindle assembly (3); regulation of kinetochore assembly (4); negative regulation of organelle assembly (1); positive regulation of organelle assembly (4)
Aspect: biological process
Evidence codes: IEA electronic annotation

Genes annotated directly (1):
- ark1 (aurora kinase): involved in, IEA

Further genes annotated to more specific terms (6):
- SPOM_SPBC577.03C (GCN5-related N-acetyltransferase)
- ekc1 (protein phosphatase regulatory subunit Ekc1)
- cut12 (protein Cut12)
- pim1 (RCC1 family Ran GEF)
- cdc2 (cyclin-dependent protein kinase Cdk1/Cdc2)
- gsk3 (serine/threonine protein kinase Gsk3)
